thyroid-stimulating hormone receptor activity
Mus musculus, Gene Ontology annotations

Combining with thyroid-stimulating hormone to initiate a change in cell activity.

Identifier: GO:0004996
Synonyms: thyroid stimulating hormone receptor activity; thyrotropin receptor; TSH receptor activity
Parent terms: is a G protein-coupled receptor activity; is a protein-hormone receptor activity
Aspect: molecular function
Evidence codes: IBA biological aspect of ancestor; IDA direct assay; IEA electronic annotation; ISO sequence orthology

Genes annotated directly (1):
- Tshr (thyroid stimulating hormone receptor): enables, IDA PMID:11440271; IDA PMID:7789342; IEA; IBA; 1 more
